# Turner syndrome

Organism: Rattus norvegicus
Source: Alliance of Genome Resources disease annotations
Evidence codes: IEA electronic annotation

A gonadal dysgenesis that is characterized by short stature and early loss of ovarian function resulting from ovarian hypofunction or premature ovarian failure and has material basis in one missing or structurally altered X chromosome.

Associated genes (3):
- Igf1 (insulin-like growth factor 1): marker via orthology, IEA based on IGF1 (Hsa)
- Igfbp3 (insulin-like growth factor binding protein 3): implicated via orthology, IEA based on IGFBP3 (Hsa)
- Vdr (vitamin D receptor): implicated via orthology, IEA based on VDR (Hsa)

Identifier: DOID:3491
Synonyms: Bonnevie Ullrich syndrome; Gonadal Dysgenesis, 45,X; gonadal dysgenesis - Turner; karyotype 45, X; Monosomy X; monosomy X syndrome
Parent terms: is a gonadal dysgenesis; is a congenital heart disease; is a syndrome; is a Sex Chromosome Disorders of Sex Development
